GO term: postsynapse of neuromuscular junction
Species: Drosophila melanogaster
Database: Gene Ontology annotations
Description: The postsynapse of a neuromuscular junction. In vertebrate muscles this includes the motor end-plate, consisting of postjunctional folds of the sarcolemma.
Identifier: GO:0098975
Parent terms: is a postsynapse; part of neuromuscular junction
Child terms with annotated genes: muscle cell postsynaptic specialization (13)
Aspect: cellular component
Evidence codes: IBA biological aspect of ancestor; IDA direct assay; IMP mutant phenotype

Genes annotated directly (7):
- Arc1 (Activity-regulated cytoskeleton associated protein 1): located in, IDA PMID:29328915
- htl (heartless): located in, IMP PMID:21300852
- ICA69 (Islet cell autoantigen 69 kDa): located in, IDA PMID:28455372
- nanos (nanos): located in, IMP PMID:19403823
- Pldn (Pallidin): is active in, IBA | located in, IDA PMID:28317021
- Rab2 (Rab2): located in, IDA PMID:28455372
- Syp (Syncrip): located in, IDA PMID:25171822; IDA PMID:25171887

Further genes annotated to more specific terms (13):
- eIF4E1 (eukaryotic translation initiation factor 4E1)
- Fas2 (Fasciclin 2)
- GluRIIA (Glutamate receptor IIA)
- GluRIIB (Glutamate receptor IIB)
- GluRIIC (Glutamate receptor IIC)
- GluRIID (Glutamate receptor IID)
- GluRIIE (Glutamate receptor IIE)
- Magi (magi)
- Neto (Neuropilin and tolloid-like)
- Pak (p21-activated kinase)
- par-6 (par-6)
- pum (pumilio)
- RtGEF (Rho-type guanine nucleotide exchange factor)
